Organism: Macaca mulatta
Source: Gene Ontology annotations
Aspect: cellular component
Evidence codes: IEA electronic annotation

Genes annotated directly: located in, IEA (11):
A0A5F8AH36 CLN3 FTH1 FTL LAMP2 LRRK2 MAP1LC3A NCOA4 PIK3C3 PLEKHM1 SQSTM1

Further genes annotated to more specific terms (5):
- GAA (alpha glucosidase)
- RAB30 (RAB30, member RAS oncogene family)
- RAB39A (RAB39A, member RAS oncogene family)
- RAB39B (RAB39B, member RAS oncogene family)
- STX17 (syntaxin 17)

GO term: autolysosome
A type of secondary lysosome in which a primary lysosome has fused with the outer membrane of an autophagosome or amphisome. It is involved in the second step of autophagy in which it degrades contents with acidic lysosomal hydrolases.
Identifier: GO:0044754
Synonyms: AVd; degrading autophagic vacuole
Parent terms: is a secondary lysosome
Child terms with annotated genes: autolysosome membrane (5); autolysosome lumen (1)
